Synaptic term: anterograde dendritic transport of messenger ribonucleoprotein complex
Species: Homo sapiens
Database: SynGO
GO term: GO:0098964

Annotated genes (1):
- STAU2 (staufen double-stranded RNA binding protein 2): PMID 16418534 (cultneuron, ipdnaseq, fish, rnai, overexpression)
